# RO4569139-000

Organism: Homo sapiens
Source: Probes & Drugs

Targets (13):
- CSNK2A3 (casein kinase 2 alpha 3): inhibitor; biochemical pActivity 6.59
- CLK4 (CDC like kinase 4): inhibitor; biochemical pActivity 5.9
- PIK3CG (phosphatidylinositol-4,5-bisphosphate 3-kinase catalytic subunit gamma): inhibitor; biochemical pActivity 6.36
- PRKCD (protein kinase C delta): biochemical pActivity 5.77
- CLK1 (CDC like kinase 1): inhibitor; biochemical pActivity 6.59
- CDK2 (cyclin dependent kinase 2): biochemical pActivity 5.7
- CSNK2A1 (casein kinase 2 alpha 1): inhibitor; biochemical pActivity 6.59
- AAK1 (AP2 associated kinase 1): inhibitor; biochemical pActivity 5.77
- DYRK1A (dual specificity tyrosine phosphorylation regulated kinase 1A): inhibitor; biochemical pActivity 7.41
- PRKD3 (protein kinase D3): inhibitor; biochemical pActivity 5.71
- CSNK2A2 (casein kinase 2 alpha 2): inhibitor; biochemical pActivity 6.65
- CDK1 (cyclin dependent kinase 1): biochemical pActivity 6.82; cellular pActivity 5.73
- JAK2 (Janus kinase 2): inhibitor; biochemical pActivity 6.15
